# PMC6657977 F7

Organism: Homo sapiens
Source: Enrichr library PFOCR Pathways 2023
Set type: genes read from a pathway figure of a published paper
Resource: https://pfocr.wikipathways.org/

Genes (26):
IFIT1BL1 PTEN IFNGR2 TES RARA NAIP JKAMP ITGA9 MAPK14 IFIT1BL2 CNNM3 LPL RICTOR NANOG ACSL4 CAST ASB7 MPHOSPH9 TNFAIP3 FAT3 NFATC3 SGPP2 JUN SMPD4 NAIP2
IFIT1

Study: PMC6657977
